# Congenital shortened small intestine

Organism: Homo sapiens
Source: Human Phenotype Ontology gene annotations

Substantially shortened length of the small intestine as a result of a developmental defect.

Genes with this phenotype in their diseases (3):
- FLNA (filamin A): intestinal pseudoobstruction, neuronal, chronic idiopathic, X-linked (OMIM:300048, occasional)
- FOXF1 (forkhead box F1): alveolar capillary dysplasia with misalignment of pulmonary veins (OMIM:265380, 1/14)
- CLMP (CXADR like cell adhesion molecule): congenital short bowel syndrome, autosomal recessive (OMIM:615237, 5/5)

Identifier: HP:0030889
Parent terms: is a Abnormal small intestine morphology
